Organism: Homo sapiens
Source: Harmonizome dataset GeneRIF Biological Term Annotations
Set type: biological term
Association: gene-biological term associations from literature-supported statements describing functions of genes
Measurement: association by literature curation

Genes (121):
ANG, AURKB, BARD1, BCL2, BLM, C6orf89, CDC14B, CDC73, CDK9, CDKN1A, CDKN2A, CENPC, CENPU, CERK, CERKL, CERS2, CHEK1, CSNK2A1, CTCFL, CXCL8, DCAF17, DDX10, DDX21, DDX28, DDX5,
DDX54, DHX9, DKC1, DUSP3, EGR1, FBL, FGF2, FMR1, FST, FTSJ1, GNL3, GNL3L, GTPBP10, HDAC1, HTT, INCENP, JUN, KDM2B, KMT5A, LARP1, LAS1L, LIMK2, MDM2, MKI67, MRM2,
MSH6, MTG2, MTOR, MUC1, MUS81, MYBBP1A, MYC, MYO1C, NAT10, NEDD8, NEK11, NEK2, NHP2, NLRP5, NOAZFP, NOL8, NOLC1, NOM1, NOP53, NOP58, NPM1, NSA2, NSD2, NSUN2, NUCLEOLIN,
NUDT6, NVL, PA2G4, PARP1, PES1, PHAX, PI4KA, PINX1, PML, POLR1A, POLR1E, PTP4A3, RAD9B, RBM28, RELA, RNASEL, RNF8, RPL11, RPL5, RPS19, RPTOR, RRP1B, RUNX2, SAFB, SBDS,
SELENOH, SENP3, SENP5, SIRT7, SNORA80E, SPATS2L, SSB, TDP2, TERC, TERF1, TERT, TES, TOP1, TP53, UBTF, USP36, UTP20, UTP4, WDR12, WRN, YBX1

Gene list: nucleolar
